# PAX2 (paired box 2)

Organism: Homo sapiens
Source: ChEA3, Enrichr query co-occurrence library
Content: the 300 genes that most often appear with the factor in gene lists submitted for enrichment analysis

Co-occurring genes (294):
CACNA1A, PAX6, SLC6A2, LMX1B, HHAT, TFAP2A, GATA3, ONECUT2, RUNX1, PITX2, PRDM16, NR2F2, MECOM, PAX5, CELSR1, EBF1, LHX1, CHD6, EN1, LHX2, MEIS1, SOX9, CASZ1, TFAP2B, PROX1,
FOXC1, GLI2, NCOA3, FGFR2, SALL1, MAFB, NFIA, BCL11B, GATA4, PXDN, ANK1, PTP4A3, PAX3, NFIX, MSX2, FOS, BMP7, GAD1, GATA2, PAX7, FGFR1, BHLHE40, KIF26B, PAX9, MEIS2,
POU4F1, PDGFRA, INSM1, NTRK2, EN2, NTN1, WT1, TBX3, ESRRG, ALX4, LPAR1, EBF3, NR5A2, ATF3, PAX8, BCL11A, ZIC2, EMX2, SP8, FGFR3, UNC5A, EGR1, LEF1, MSX1, SHOX2,
HOOK1, NR2F1, LHX5, PCDH8, SIM2, MRTFA, LOXL2, FOXA1, ADGRB1, RET, OSER1, COL2A1, POU3F2, PITX1, NR5A1, CYP26B1, GATD3, AURKB, KCNMA1, NR4A2, NFIB, ONECUT1, EFNA2, CDX2, TBX2,
EBF2, EGR2, HOXB8, ESR1, EGFR, EFNA5, SALL3, FLI1, ZBTB16, IRX5, JUN, TAL1, SHH, UNCX, IRX3, EGR3, LRP2, KLF4, SIX2, BDNF, CCND1, GBX2, EMX1, NFIC, SMAD3,
UNC5B, NRXN2, OTX1, GFRA1, TBX5, SKOR1, HOXB3, HOXB6, SOX11, RUNX2, NFATC1, NELL2, CUX2, CXCL12, HMGA2, CYP1B1, GFI1, FZD9, DLEC1, GATA6, CXCR4, WNT7B, SOX2, RORA, PRDM1,
CADM1, ZIC1, HOXB9, CYP26A1, OTP, CCND2, DPYSL2, TINAGL1, PTCH1, GLI3, MAF, KIF26A, MYC, DLX2, FOXA2, HOXC4, TCF7L2, PTPRN2, GRIK3, HOXC6, SIX3, RARA, LHX4, HNF1B, TLX1,
FOXD1, NPPC, FOXD3, RUNX3, HOOK2, PCDH1, SOX6, IGF2, ZFHX3, KAZALD1, CACNA1B, CDH4, KIT, EPHB1, NGFR, SMAD6, GLIS3, NAV2, HOXA3, ETS1, SIX1, GRID1, SATB2, LBX1, RGMA,
CBLN1, GDF15, EPHA7, CADPS2, IGF2BP1, BRSK2, SHANK2, LGALS12, HIC1, SYT7, CRMP1, CNTNAP2, TGIF1, NCAM1, CPLX2, BMP4, TBX1, AJAP1, WNT11, FOXB1, ASCL1, HAND1, TMEM132E, COL1A1, MELTF,
ID4, RELN, ETV1, IRX1, FGF9, CELF4, PLPPR3, DLX1, RUNX1T1, LHFPL3, SFRP1, MYB, FOXF2, FOXQ1, RBFOX1, LHX3, CAMTA1, CDH22, NEUROD1, SDK1, S100G, CAMK2B, MYCN, TWIST1, OTX2,
NPTX1, EPAS1, HOXA5, PKNOX2, HS3ST3B1, GDNF, NCOR2, KIAA1217, OLFM1, TBX15, CACNA1G, FOSL2, KCNC3, LHX9, BHLHE41, TEAD1, NRG1, PLXNA2, JAG1, DPP6, PCDH7, LMO1, NRXN3, ISL1, BARHL1,
DDR2, BACH2, MDGA1, CREB3L1, MNX1, SOX1, SIM1, SRCIN1, BCL2, PTPRU, IRX4, GRM4, POU3F3, FOXP2, ADCY1, HOXB7, KCNH2, RAP1GAP, ESRRB
